magnesium
Homo sapiens, Harmonizome dataset GeneRIF Biological Term Annotations

Set type: biological term
Association: gene-biological term associations from literature-supported statements describing functions of genes
Measurement: association by literature curation

Genes (37):
ALOX5, APEX1, CASR, CDK2, CDK5, CDKN1A, CDKN1B, CFTR, CLDN16, CNNM2, CNNM4, CRP, DLX3, ERI1, ESR1, FXYD2, GGT1, GRIN2C, IL10, ITGAM, ITGB2, JUN, KCNJ8, KIF11, MAGT1,
MMP20, MRS2, OGG1, POLR2B, PRIMPOL, PTH, SLC41A1, TDP2, TNFRSF11B, TRPM6, TRPM7, TRPV1
